Gene set: OVTOKO
Species: Homo sapiens
Database: Harmonizome dataset Klijn et al., Nat. Biotechnol., 2015 Cell Line Gene Expression Profiles
Description: Human ovarian carcinoma cell line from clear cell adenocarcinoma. (BRENDA Tissue and Enzyme Source Ontology, BTO_0003499)
Set type: cell line
Association: gene-cell line associations by differential expression of gene across cell lines
Measurement: gene expression by RNA-seq

High expression (808):
ZGLP1, BTBD10, APOL2, ARMH3, KNDC1, POGLUT2, MTMR6, CSRP2, SNORD12, SNORD12B, FLJ45513, C15orf62, LITAF, ERI1, SLC25A30, HILPDA, APOL1, GPAT3, FOSL2, PRODH, RBKS, FMNL2, NAPEPLD, NPL, RBFOX3,
ACER3, PAX8, CNOT11, NATD1, SLC41A2, ENTPD7, GLS, MNMIP1, BABAM2, NPTXR, POU5F1, GOLGA6L5P, DNAJB13, NEURL1, IPMK, PYROXD1, BCKDK, NFYC, LOC100505716, PORCN, LDHA, SPON1, WSB1, ZDHHC7, TLL2,
NID2, ARHGAP1, SEMA4B, UBE2Q2P1, AMIGO2, ANXA4, RASGRF2, PPP1R3B, CP, LOC644762, C12orf75, PLEKHA1, IKBIP, PRSS53, STRADB, RELT, WFDC3, LOC100506325, WDR45B, RAPGEF3, SLC5A3, FLVCR2, PFKFB3, FCHO2, LOC389831,
LOC100506990, PTPRJ, HAS3, SNORD18C, MIR324, POFUT4, LOC100506596, SLC35F5, ACMSD, NUP58, TEX30, LRRC37A3, BNIP3L, CGNL1, KCTD1, ICAM3, ALS2, TPI1, SH3GL1, AVPI1, TCN2, PLAGL1, GULP1, FBXO8, KIAA0513,
NKAIN1, LOC440028, SS18, UXS1, TNFRSF6B, FDX2, SRGAP3, IGDCC4, PROSER2, RAB9A, CISD1, SLC60A2, SNORD77, VCAN, CASK, EXTL3, UNKL, PPME1, QPRT, ACBD5, MRS2, HHAT, CPM, FBXL2, DDX52,
XRCC4, KCTD14, PTPRM, KASH5, LOC100507053, CEP44, CSF1, RTEL1-TNFRSF6B, SYTL3, NR2F2, SNX33, LPIN3, KLHL13, ECE1, LRRFIP1, COL7A1, TP53BP2, SLF2, NPTN, PLEKHH2, GAREM1, BIN1, CCDC150, RBPMS, FGFR1,
LOC100507487, RRAGA, MICU1, NABP1, MMS19, MRPS6, ITGB1, NFATC2IP, PFKP, CASP8, FLJ42351, ANGPTL4, LOC100130987, TERF1, GPLD1, ZNFX1, SDHAP3, SLC15A4, INSIG2, MPL, MIR4263, RIC8B, GYS1, CATSPER1, PGP,
BABAM2-AS1, PRR5L, GNAI1, DSTNP2, TSTD3P, CFAP96, SLCO4A1-AS1, GCC2, SLCO4A1, MTCL1, EPS8L2, TSPAN1, SMAD3, VLDLR, RPL13P5, SLC23A1, JPT2, ATP8B3, LOC100507156, PLCB4, TRIM5, ITGAX, LAMC1, AKAP5, KAZN,
SLC35F6, WASHC4, POLA2, CASTOR3P, NFKBIZ, WDR47, NHS, ERO1A, BNIP3, SLC2A13, PPFIA4, MRPL33, RMC1, PLB1, ADPRS, TRIM78P, LNPK, TBC1D8, HKDC1, ELOVL7, SNORD42A, GALNT1, PGK1, PML, UBE2D1,
THSD1, SLC37A2, HPS3, LOXL2, BIVM, CFAP20DC, ITPRIPL2, ICAM5, DNMT3B, CES3, STAT4, TBC1D20, MYLK-AS1, ACO1, ALCAM, RHOB, CPNE2, RGS20, UBE2Z, PNMA2, LOC389247, PILRA, TXNDC9, NCKIPSD, C3,
RGL1, FLJ32255, ATP10D, CCDC134, TMX1, TLCD3A, WFDC21P, MYLK, PGAM1, MACROD2, RDH10, MYO18A, WDR54, CDRT4, PDGFC, HPS6, ARAP1-AS2, PAG1, CRYBG2, ABCA1, LRRC37A6P, MCU, UNC119, CRLS1, ERAP2,
RRAS2, SEC14L2, EIF4ENIF1, GALNT18, FGF2, PLEKHA2, TVP23C-CDRT4, WHAMM, RNASET2, LINC00310, TRIOBP, RNF215, CASP7, LOC100288181, JAK1, ARR3, TNFRSF10B, TANK, CFLAR, TGFA, CPD, SOWAHD, KCNQ4, LINC01588, KRABD4,
EPN2, RBM43, DNAAF9, PLAAT4, NUDT6, TCEAL1, NPEPPS, ZHX3, C10orf55, ATP5MK, STOX1, UBE2Q2, CFP, PCCA, CDCP1, PFKFB4, CFLAR-AS1, SGSM2, STAT1, MACF1, PVRIG, KCTD2, PLAU, TPRA1, MSTO1,
SNORA61, LIF, DZIP3, DYNC1I2, CEP250, C8orf58, GBE1, WHAMMP3, EHBP1L1, NAA40, DUSP3, CDC50A, CHST7, EFCAB5, ZDHHC16, ANO10, NIBAN1, RIMKLB, PROSER2-AS1, NDRG1, MEGF11, USP35, DENND5B, ENO2, FOXN3-AS1,
ASCC1, RPL13AP20, KCTD21-AS1, ITGA3, NMI, PKM, APAF1, AKAP19, PIAS2, COQ2, PYGL, PAPSS2, ADAM17, ADH5, NEDD4, LOC100506411, LTBP4, KCP, NYAP1, MAP3K9, PLXNB2, UBTD2, DGKH, SGK2, STAT6,
RIMKLA, FGF18, NUP35, HLA-L, EHHADH-AS1, KIFBP, AK4, C3orf52, DIP2A, GAPDH, LOC100294341, P4HB, ARL17A, MLLT3, RNF149, C2orf92, RAB29, BFSP1, CDC27, HPRT1, ACSL4, LY6K, GGACT, SNN, MGLL,
NIPAL1, NDUFAF8, MAP4K3, LINC01176, CLDN1, MMP24, ICAM1, ACCS, SSH2, MAPKAPK3, UCP2, TNFRSF10C, CSGALNACT1, NPC1, ACADVL, B3GNT4, NUDT13, KIRREL1, SNORD79, AMMECR1, SUSD5, MCTP1, YWHAH, ADCY5, SNORD75,
HOMER2, MSX1, DGCR6, COX15, RIF1, SLC1A1, ASRGL1, CERT1, LAMA3, LOC90834, EHHADH, PARD3, ARL16, RCN1, ARRDC3, LPCAT1, FLYWCH1, CASTOR1, MIR4517, SNORD83A, TUBA1C, PPTC7, EEF1AKMT3, MATCAP2, MTFP1,
PEAR1, GPR146, DARS1, ZNF114, TMEM64, GNA13, MIR210HG, SFI1, FTSJ1, ANK1, GAS2L3, FAR1, PDE2A, LOC100130705, UGP2, USP46-DT, TBC1D12, OTUB2, ATP11A, GALNT7, CRYZ, NOC3L, DENND5A, ARLN, KCTD11,
DSG2, NOL3, RAB6A, GRIN2C, STMN3, FAM167A, KCTD9, LOC124685, GLIPR1, TCAIM, RBCK1, PLIN2, LEPROT, SLC7A1, CELSR1, CD276, SMG1, PARP3, SNORA23, RASL11B, DDIT4, STK32C, SPTBN5, CLVS1, ARAP1,
SNORD30, TXK, MECOM, DIPK1A, GAL3ST3, RSPRY1, SNORD15A, TBCE, RECK, FAM168A, SLC22A20P, AHNAK2, SNORD49A, DAPK1, HGD, MORF4L2-AS1, ARF6, VCL, DCAF4, SLC41A1, BRICD5, RIPOR1, UGGT1, SORBS1, ADM,
TVP23C, RSU1, ENTPD6, M1AP, SLC7A5, AP2A2, PRKRA, CCDC122, ACTR3C, LOC729603, LIMCH1, AKR1B1, ENTPD4, AFAP1L1, ABTB2, LOC145837, TINAGL1, AGAP2-AS1, MYL6, KCTD21, SPATA20, CARD10, RAI14, DERA, FTH1,
OSBPL10, PCBD1, TNFAIP1, SNORD89, SNORD29, SNHG19, LOC100506639, LGR4, MYEOV, RBM6, KCTD10, EFCAB13, TSPAN14, SNORD73A, SUCLG2, HSPA2, TKTL1, DRAM1, CAT, LINC00933, ARTN, STAG3, SCART1, DMTN, ALDOC,
NAB1, C1RL, ARVCF, COX11, ZBTB38, SERTAD2, TMEM74B, OPTN, SIRPA, FANK1, BMPR1A, PCYOX1, SLC24A1, SNX25, LINC01011, EPAS1, MYO9A, TRIM37, SLC26A2, FAS, SNORD15B, BHLHE40, WNT2B, TBC1D3, TLCD4-RWDD3,
LINC00235, R3HCC1L, FAM86B3P, COX19, NETO2, XPNPEP1, SOD2, ADK, HFE, SNORD37, NPHP3, CLCF1, LOC399900, ZNF488, ADHFE1, ZBTB20, INPPL1, SNORD22, TRNP1, LOC100506014, PLAC8, FADS3, SNORD31, FSCN2, COL27A1,
SNORD25, SNORD19, THSD4, LOC653160, STS, BMS1P4, FAHD1, SIRPB2, STAT5B, MT1F, TMSB10, HYAL3, CNDP2, PRKCE, MVP, TTLL12, CUEDC1, ALKBH5, ZNF410, HLA-F-AS1, CA12, ITM2B, ZNF160, BAIAP2L2, FBXO22-AS1, FBXO22,
SNX6, MKLN1-AS, DCPH1, SNORD12C, PPP1R21, TMEM237, SNORD54, MICAL3, RTN4, TTC23, SEPTIN10, PAQR7, SLC16A5, PRKAG2, PPP2R5B, F3, MIDEAS, PSPH, TPT1-AS1, TK2, CORO6, CRELD2, CA13, PIR, KIFC3,
CFDP1, TMED5, C1RL-AS1, DUSP5, MORF4L2, SNORD4B, ALG10B, ENTPD1-AS1, METAP1, CCDC17, PPP2R3A, FERMT2, HSPG2, MLH3, FLCN, NBN, MAPK7, IGFBP6, PIGS, GGN, SNORD86, PIR-FIGF, AGFG2, ARHGEF6, LOC100129361,
DNASE1L2, CAPRIN2, ERLIN1, CATSPERE, SAP30BP, RBMS2, CSPG5, CEBPD, NEK10, PILRB, TMEM144, DHX32, RETSAT, ALG12, EMILIN3, DPYSL2, PIK3C3, KLHL35, RIOK3, LYG2, STBD1, BRIP1, SLC25A16, SMS, TNFRSF10D,
ABHD3, ZHX2, OPHN1, ARHGEF4, SNORD80, AKAP12, MAMDC4, PDK1, TAF1B, DNAJC15, ZNHIT6, IREB2, DYNC1LI2, SNORD38A, PTCHD3P1, SLC4A7, CDKL1, PRDX3, SVIL, DDX42, NUDT18, C1QTNF6, KCNIP2, CLMB, SGCE,
CLHC1, LDHC, HIF1A, SNORD17, PHLPP2, MTG1, MAP4K5, ZMYND11, CLMP, ITGB4, MTX2, DENND3, LOC150776, DYNLT1, RANGAP1, PBDC1, VEGFA, SH3PXD2A, IL20RB, MAIP1, PKD1L2, WDR91, LOC440434, DENR, SMOX,
IKBKB, PRELID3A, SNORD50A, DCBLD2, ZFYVE21, AP4S1, LDLRAD2, MRPL45P2, CTAGE7P, OGFRP1, NUTM2A-AS1, NMT2, HECW2, SLC39A14, PINK1, NOTCH1, TRIM22, MPP3, MRPL28, KLB, FAAHP1, ING2, DYNC2LI1, P4HA1, SEC31B,
TCEA1, TTN-AS1, SLC48A1, DNASE1L1, IDS, TGIF1, PAM

Low expression (765):
SMG7, ETV3L, TRIM65, H2BC11, NDUFA8, SLC43A2, TGFBR1, TAPT1, C9orf78, PPIP5K1, FAHD2CP, CTNNBIP1, PPP6C, TMEM203, FARSB, AGPAT3, FUT2BP, NR4A2, SPG21, NIPAL3, ZNF616, ZNF580, CIZ1, COPS7B, STPG1,
ZNF354A, SENP5, HDAC10, PDE4DIP, ZNF181, LOC100288842, CCNI2, YIPF1, ZNF571-AS1, ZFP36, SLC11A1, RGS9BP, LOC100506985, BTG3, GAPVD1, H2BC18, ZNF30, ZNF573, TMEM209, ZNF816-ZNF321P, ABITRAM, USP20, USF2, GUSBP15, ACOT11,
LOC100289495, UBAC1, CARF, LOC100508782, TRIP4, FAM151A, JUNB, ARMCX3-AS1, H2AC7, FEM1A, PDCD7, SURF1, OXCT1, TNK2, DPP7, NUP214, ELP1, H2BC21, YWHAEP1, HSPBAP1, LRP5L, ZNF432, STK16, ZNF433, MYB,
SET, EMC4, RNF20, RABL6, RCAN3, MMP11, HNRNPLL, CDCA7L, SENP2, ARMCX6, TAPT1-AS1, ZFAND2B, UQCRHL, MEGF9, ZNF253, CDK5RAP2, FBXO41, OTUD1, VPS11, ZBTB6, CRHR1, C9orf72, GCSHP3, ZNF490, ZNF816,
NDUFS1, NUDT19, FBXO45, PPARD, RBM18, LOC113230, ARF2P, TSHZ1, LOC100293044, ZBTB11, UQCRC2, FOXO6, HERC1, ECT2L, AARS1, PSMD8, TOR3A, TGFB3, SURF4, ZNF525, PPP1R7, ZFP30, FANCF, TMEM87A, BPGM,
UQCRH, ANKRD42, FRAT1, ZNF836, FAM110A, SPACA9, DLL4, LRRC73, PRDM12, GLE1, FBXW2, ZNF607, GPAT2, DBP, ZNF761, GTF3C5, RHBDD2, ENTREP3, IGF1R, LOC100288778, SCMH1, MAN1A1, RNF25, TLE5, BRD3OS,
PRRC2B, MAFG-AS1, SPTBN2, SPA17, SEC16A, USP2, MARCHF3, PYGO2, KDM7A, E2F2, NUP188, ZNF613, LARS1, DNAH11, ZNF106, SLC16A13, GRIN3A, CSTF2T, TECR, SWI5, H2AC6, RASGRP4, POLR2M, ZNF320, PSMB7,
TJP2, ZNF473, VSIG10L, THEM4, HYPK, NELFB, CNOT9, SCAMP3, TRIM41, NFIA, GIGYF2, RAD23A, ZNF35, FCRLB, PWWP2A, ZNF137P, PCDHB10, FAM78A, LOC283788, VPS26B, ZNF420, ZNF585B, FBXO25, FUT2, NIPA2,
ZNF44, DDX6, DOLK, INSR, SIK3, H2BC20P, MORN3, NFATC2, BCS1L, CUL3, PGBD4, NMB, SLC6A9, ARMCX3, H1-2, ZNF813, LEO1, MAST3, TRUB2, KCNMB4, UBE2F-SCLY, H2AC11, SEC14L1P1, RARB, GATAD2B,
ZNF765, RAB14, OSBPL6, XKR8, FAM184A, GNAZ, RNF144A, RAD23B, FKBP5, BRME1, SLC8A2, USE1, ZNF468, CSK, ZNF442, H3C4, CHP1, HCST, SRPRA, PBX4, H4C5, NFS1, TPRN, CA11, GFPT2,
ZNF383, ZNF20, SCLY, SSBP4, NUDT4B, TMEM106A, JTB, MFSD1, CFAP61, LINC00526, ABCC10, WDTC1, MIR600, TNK2-AS1, SLC1A5, PGPEP1, AAMP, ARHGEF2, ZNF599, TLE4, FAHD2B, MYBPC2, LOC728323, DTWD1, SC5D,
C21orf91, MEIS1, TP53BP1, ZNF625-ZNF20, CFAP157, SMG7-AS1, TMEM101, ORAI1, SAXO2, ZNF69, CCDC87, USP2-AS1, H2BC15, SLC12A6, SVIP, TMEM198, ODC1, TRIB2, SH2D3C, CCDC74A, NACAD, CNPPD1, ATG4D, GNL1, CTDSP1,
PDE4A, INIP, POLR2J, AK8, MAMSTR, ACP5, NR4A3, FAM114A2, H3C10, PRPF4, RPRD2, GPATCH1, FOXO3B, BBS9, VN1R1, GCOM1, LTAP1, ARHGEF1, PRDM1, ARF1, MAPK12, C5, NAAA, NR2F1, ZNF833P,
RPAP1, ZNF770, GOLM2, SNX18, KLF9, RHPN1-AS1, TOR1B, LENG1, THRA, FUBP3, SPG11, FBXO6, RAB3A, RAB37, SDHC, ANKH, UBE2MP1, TP73, WDR53, PAFAH1B2, PDCL, ACE, RPUSD2, ZNF649, URM1,
ZER1, ZNF701, ZNF709, MED27, CHMP2A, ETFB, TPM3P9, TBC1D7, POMZP3, IKZF2, CXADR, WDR31, SERF2-C15ORF63, ZNF100, TENT5C, ST7-OT3, MBNL3, YIF1A, ZNF83, CHPF, HNRNPUL2-BSCL2, TNFRSF14, NKAPD1, ACOT8, ZNF805,
ZNF507, CPEB3, PRDX2, EXOSC5, ZNF142, MORC2, DCTN3, ZNF585A, RBBP5, TTLL11, MDH2, INTS15, FBXL16, MRPL34, ZSCAN12, NDUFA10, HAX1, ST7-AS1, TOB2P1, NR2F6, ZNF441, ZNF687, MFF, LMTK3, PRSS54,
SLC30A3, PASK, AQP3, NUSAP1, XAB2, BSCL2, CCDC81, TMEM59, COPE, ORAI2, CLDND2, WIPI2, SDE2, MRPL50, TARS2, TBCC, CADPS2, TAF12, GCC1, RPL35, TMEM126A, HSPB6, MAML1, ZNF850, H3C2,
DNAJB6, SNED1, MRPL44, STAP2, PEX1, LSM4, SSBP3, MMUT, TMEM231, MAPKAP1, ANAPC5, NHERF1, DCPS, POLM, WNT9A, DYNC2I2, PLEKHM3, SYNJ1, PLEKHB1, MTMR9LP, MAST1, CFAP263, GOLPH3, ASB1, RUFY1,
AK9, UBE2M, RPL37A, PMPCA, B3GALT4, ZNF302, PPP1R12B, IQCE, TNFRSF19, ARPC5L, ATF6B, ACSL3, CNN1, CPT1A, ADCK2, BLOC1S3, GPR107, LOC100129484, FAM43A, FBXO36, POLE3, ZNF844, RNF208, CCDC163, GOLGA2,
TMOD2, LTV1, SLC12A7, MX2, GATM, ZNF611, BTBD9, CDIN1, PPT1, ZNF669, ZNF404, MED17, ZNF440, ALKBH4, KDM7A-DT, CAB39L, ZNF350, RHBDD1, HDLBP, TBX6, PIGM, RETREG2, NAT14, DNAH7, CHDH,
TOMM7, HMBS, PHGDH, AQR, ZNF808, UCK1, CYP20A1, TMEM200B, FOXO4, MAOA, LINC02210, LMO4, H2BC12, NR4A1, KPNA1, THEMIS2, XRN1, TOMM70, SBDSP1, TRAF2, PHF14, RAD1, SAR1B, SLC43A1, VPS39,
BBLN, PXK, BUD13, MAP1A, RPS6KB2, YIPF2, TRPM7, CRYBG1, C11orf65, ERI3, ZNF184, WDR38, H2AC17, RNF220, THAP4, TMEM141, USP21, SURF2, SYNE3, NEO1, RFK, ENSA, UBXN11, ITM2C, EHMT1,
PHLDB3, DMAP1, CCNB2, GATA2, GRB10, EMC7, ETFDH, ATP7A, MGAT1, TMEM218, NOL4L, PCYT2, PRPSAP1, MRPS30, IQCH, COX18, HIP1, ST7, P2RX5, ZNF615, ZDHHC4, ETV3, CFAP53, GIPR, ZNF93,
CDC42EP1, ACOX3, FLOT1, BRAT1, SRPRB, MAGI2, DIS3L2, INMT-MINDY4, H2BC6, ZNF775, ARID1A, GRIN1, POP4, DOLPP1, MRPS14, MAN1C1, NAIP, CEP57, GFM1, CDK13, ZNF681, LOC100506674, CPEB4, SUMO1, GLCE,
ARL4A, CGREF1, ZPR1, FAM53B, ZNF738, EPS8L1, ATIC, CHCHD10, GSK3B, SSNA1, ZNF527, ARID1B, ZNF28, FBXO38, TRAF3IP3, GNPAT, PAK6, PIGY, ADIPOR1, PDE3B, VPS45, ATP6V1G1, DUSP28, C6orf89, HDAC5,
TMEM106B, MFAP3L, ZNF264, MVB12B, DPH6-DT, ZNF845, MINDY4, CNTRL, ASB6, COPS9, WDR5B, ZNF671, SIDT1, PNCK, LRRC57, ZNF213, SIDT2, EFCAB7, ROBO1, KCTD15, UBR2, GLB1L2, IPO5P1, E2F8, TESK2,
SENP8, LAMTOR2, PLPPR3, CDK14, ZNF600, FIS1, ATG3, IL16, RSBN1L, TP53INP2, PXYLP1, OAZ3, PSME4, JAM3, KGD4, HNRNPUL2, TRIM39-RPP21, RTF1, UBE3A, APH1A, SPOUT1, DHPS, PLXNA2, C2CD2L, MUC4,
LRWD1, SORD, DESI2, LRP5, NPEPL1, GPD2, PIM1, ZNF446, NEK2, KHK, ZNF296, HMGB3, RABEPK, CAMSAP1, CCDC15, FLAD1, MSL2, XRCC5, MRPL36, GLB1L, SLC39A3, WDR12, RNF19B, SAMD11, DTX3,
CFAP298, ZNF576, IER2, RUMY4, SERF2, MOB3B, TNFRSF1B, EMC10, LOC100507670, NDUFA7, ALAD, NDUFAB1, SATB1, RGMB-AS1, FUZ, SLC31A2, INO80D, CHD4, CYP2R1, KIFAP3, TRIM47, ZBTB39, GOLGA1, ZSCAN22, PRMT2IP,
TCF4, RAPGEF1, MTERF4, MIR600HG, PABIR1, CSNK1G1, GSK3A, NUDT4, OSCP1, FDFT1, PFDN2, USF3, SUMO3, ZNF398, NECTIN1, RABGAP1, BRD3, BLOC1S6, DLAT, LDB3, SLC22A23, LINC00847, MARCKSL1, GSTM1, DDX39A,
ROM1, DUT, GABPB1-AS1, HNRNPUL1, RFX1, FAM222A, TMEM38A, NDUFB7, TSLIG3C, KCNH2, CLUHP3, NDUFAF1, PTGR3, USP8, ZNF232
